# Pulmonary valve stenosis

Organism: Homo sapiens
Source: Enrichr library Jensen DISEASES
Set type: genes associated with a disease
Resource: http://diseases.jensenlab.org/

Genes (9):
COL5A3 CRELD1 GALNT1 GATA4 ITGB8 PTPN11 SOS1 SPRED1 TBX5
